GO term: positive regulation of protein polymerization
Species: Canis lupus familiaris
Database: Gene Ontology annotations
Description: Any process that activates or increases the frequency, rate or extent of the process of creating protein polymers.
Identifier: GO:0032273
Synonyms: up regulation of protein polymerization; up-regulation of protein polymerization; upregulation of protein polymerization
Parent terms: is a positive regulation of protein-containing complex assembly; is a regulation of protein polymerization
Regulates: positively regulates protein polymerization
Child terms with annotated genes: positive regulation of actin filament polymerization (30); positive regulation of microtubule polymerization (18); positive regulation of free ubiquitin chain polymerization (1)
Aspect: biological process
Evidence codes: IBA biological aspect of ancestor; IEA electronic annotation

Genes annotated directly (3):
- HSP90AA1 (heat shock protein 90 alpha family class A member 1): involved in, IEA
- TPPP2 (tubulin polymerization promoting protein family member 2): involved in, IBA; IEA
- TPPP3 (tubulin polymerization promoting protein family member 3): involved in, IBA; IEA

Further genes annotated to more specific terms (49):
A0A8I3RV69 ALOX15 AMBRA1 ANKRD53 BAIAP2 BAIAP2L1 BAIAP2L2 CARMIL1 CCL21 CCL26 CDC42EP1 CDC42EP2 CDC42EP3 CDC42EP4 CDC42EP5 CDK5RAP2 CKAP5 CLIP1 CRACD CSF3 CTTN DCTN1 DRG1 EVL FCHSD1
FCHSD2 FER FES GIT1 HSPA1A LMOD1 LMOD2 LOC475831 NAV3 NCK1 NCK2 NCKAP1 NUMA1 OCLN PDE4DIP PRKCE PSRC1 PTK2B PYCARD RPS3 SLAIN1 SLAIN2 SNX9 VASP
